Gene set: MP:0008789 abnormal olfactory epithelium morphology
Species: Mus musculus
Database: Enrichr library MGI Mammalian Phenotype 2017
Set type: genes associated with a phenotype

Genes (25):
Aqp3, Ascl1, Atf5, B3gnt2, Casp9, Dlx5, E2f4, Ebf2, Foxg1, Fst, Gdf11, Gfy, Gli3, Hesx1, Insm1, Itgb4, Marveld2, Mkks, Npc1, Otx2, Pax6, Six1, TP63, Zeb1, Zfp423
